# ZNF367 (zinc finger protein 367)

Organism: Homo sapiens
Source: ChEA3 tissue library, skin
Content: genes co-expressed with the factor in samples of this tissue

Co-expressed genes (300):
ATAD2, MCM4, RFC3, NEMP1, SMC2, CEP55, DEK, KIF11, MCMBP, ANLN, UHRF1, TOPBP1, RACGAP1, DTL, CCNA2, RRM2, TMPO, MCM10, TIGD3, MYBL1, WDR76, ELAVL1, TCF19, FANCI, SMC4,
SRSF1, CDC6, CENPQ, DCK, SHCBP1, CENPI, NCAPH, RP5-966M1.5, RAD54L, TOP2A, TPX2, NCBP1, LIN9, SPANXD, HNRNPK, CH17-223I5.7, BRIP1, KCNQ5, NCAPG, MKI67, GTSE1, TACC3, CORO1C, ESCO2, FIGNL1,
NCAPG2, TRIP13, FEN1, NETO2, ASF1B, CIP2A, CCNE2, CDC45, MELK, TFDP1, PRC1, DNMT1, SAPCD2, HNRNPR, NDC1, TMPOP2, SACK1D, CLSPN, CENPA, FOXG1, CTD-2353N24.1, NSUN2, USP1, POLA2, MASTL,
ECT2, DONSON, TSGA10, SUZ12, TAF5, RUMY2, RBL1, KIF4A, PLK4, CTF2P, ERCC6L, DEPDC1, CCT2, DSCC1, CDCA2, RRM1, KPNB1, MCM7, RB1, TRIM36, CDCA5, IQGAP3, DHFR, RAD23B, HSPA8,
SPAG5, RP11-564D11.3, KRT8P23, KIF18B, UTP25, RFWD3, MTND4P11, ABCE1, FANCA, CRY1, LMNB1, KIF15, SMURF2, KIFC1, HMMR, PTTG1P1, HSP90AA1, PI4K2B, NSD2, HASPIN, TIMELESS, EXO1, SMC1A, MCM8, CTNNAL1,
C1QL1, GPR62, GMNN, C4orf46, LMNB2, RP11-162G10.1, EIF1AX, CENPO, NUP153, DUT, ZWINT, RECQL4, SGO2, CEP78, TAF4, ZWILCH, MTHFD1, MCM2, SRSF2, SCML2, BRME1, KHDRBS1, NUCKS1, RP3-522D1.2, CDCA8,
EZH2, MCM5, CCDC15, NKX6-1, RP11-956A19.1, GINS1, NCAPD3, VRK1, GMPS, SLBP, TFAM, NUP155, PCNA, ANKRD26P4, LBR, C9orf40, YWHAH, ZFP91, B4GALNT1, XPO1, RAD51AP1, ARL6IP6, TPM3, RFC5, PUS7,
NCAPD2, RAD51, NUSAP1, CHTF18, SPIN4, HNRNPD, PURB, UBR7, RPL31P15, TUBB4B, TOP3A, RPA1, CSE1L, ARHGAP11A, MAD2L1, CDC25A, UBA2, PTGES3, DDIAS, PRIM1, WDHD1, SERBP1, TCP1, E2F1, STIP1,
CDCA7, POLD3, EIF5, NEIL3, MCM3, CDK1, RP11-365D23.4, TYMS, KNL1, MBOAT4, POLD1, TUBA1B, CENPU, BMI1, OIP5, HELLS, CKAP2L, SASS6, RAD54B, MAPRE1, PDSS1, PSMD2, INCENP, CDCA3, PTMA,
POLA1, TOMM70, STIL, HNRNPM, CENPH, DHX9, UBE2S, SUPT16H, KIF20B, RUMY4, ESPL1, ORC1, DPY19L1, MIS18A, LYAR, C1QL4, FRMD3, AURKA, NUP50, MTMR6, SGO1, PA2G4, KCTD16, MDC1, IPO5,
DNAJC9, POLQ, RP13-33H18.1, BUB1B, HNRNPA0, RFC4, WDR77, DIAPH3, ACTR3, RPS3AP1, CACYBP, E2F3, PKMYT1, SKP2, PMCH, PRKAA1, RNF182, JPT2, NONO, STARD7, KIF5B, KLHL15, HNRNPA1, HNRNPU, PLK1,
B3GLCT, NAA50, FAM111B, HNRNPA3, ATP13A3, HNRNPL, UBP1, MLLT10P1, SKA3, G3BP1, KIF14, CTPS1, CDCA4, BRCA2, WDR62, RMI1, PRMT6, ERI2, GINS3, ADO, BRIX1, PAQR3, AMH, COQ2, ARL13B
